# GO0006915 apoptotic process

Organism: Rattus norvegicus
Source: miEAA, miRWalk GO mature

microRNAs (20):
- rno-miR-1-3p
- rno-miR-133a-3p
- rno-miR-145-5p
- rno-miR-15b-5p
- rno-miR-16-5p
- rno-miR-21-5p
- rno-miR-221-3p
- rno-miR-222-3p
- rno-miR-23a-3p
- rno-miR-24-3p
- rno-miR-290
- rno-miR-292-5p
- rno-miR-29a-3p
- rno-miR-29c-3p
- rno-miR-30a-5p
- rno-miR-30b-5p
- rno-miR-30c-5p
- rno-miR-30d-5p
- rno-miR-30e-5p
- rno-miR-494-3p
